Disease: frontonasal dysplasia 3
Species: Saccharomyces cerevisiae S288C
Database: Alliance of Genome Resources disease annotations
Description: A frontonasal dysplasia that has material basis in homozygous mutation in the ALX1 gene on chromosome 12q21.
Identifier: DOID:0081047
Synonyms: ALX1-RELATED CONDITION; FND3; FRONTONASAL DYSPLASIA - SEVERE MICROPHTHALMIA - SEVERE FACIAL CLEFTING SYNDROME
Parent terms: is a autosomal recessive disease; is a frontonasal dysplasia; is a intellectual disability; is a microphthalmia; is a cleft palate; is a Hypertelorism
Evidence codes: IEA electronic annotation

Associated genes (1):
- YHP1 (Yhp1p): implicated via orthology, IEA based on ALX1 (Hsa)
